ACHN
Homo sapiens, Harmonizome dataset Achilles Cell Line Gene Essentiality Profiles

Set type: cell line
Association: gene-cell line associations by sensitivity of cell line to gene knockdown
Measurement: relative cell proliferation

Increased fitness (222):
DHPS, KCNE2, ADH1B, TUBB4A, PEX12, ARHGEF3, PKD2L2, TLR6, MIS18BP1, ANXA3, RAN, CPM, RFC2, NUP58, FOXA3, RIT1, NUP214, H2AC6, CADM3, TRPV2, HNRNPM, IMMP2L, AKIP1, HK3, DPP4,
MAD2L1, SYT13, POLR2C, ERP44, BCL7A, ZNF423, TUBG1, EPS15L1, ZNF200, NACA, RHOA, GALE, H2AC13, IGFBP6, IGLL1, NECTIN3, H2AC4, HTR1D, DDX18, D2HGDH, ADSL, BCLAF3, SYNCRIP, BMP3, MET,
SOD3, SEMA7A, PLAGL1, RARB, TFPI, BRAP, KIR2DS4, ADSS2, SF3B1, SRSF1, PPIL1, RHOJ, ZC3H18, PPP3CA, NR1I2, DDX47, PRSS33, CCDC146, CAPZB, PLXNB1, NRTN, PRPF8, PCGF6, APC, PDE4DIP,
PON1, PDCL, IMPACT, IL4, EIF5A, HOXA6, RANBP1, ADH1A, ADPRHL1, FBXO34, CDK6, SSBP2, LDHA, SNRNP200, RPL6, RPS27A, ZNF334, TNKS, STRN4, NCAPD2, SIRT3, MAGI1, PAN3, TM7SF2, GJC1,
RPS6, MEX3D, PSMD7, DHX9, ST3GAL5, JUNB, CTNNBL1, USP5, ZFYVE16, RB1CC1, PDILT, CBX4, UGT1A5, ZNF566, OR7A5, PPP6C, AIRE, CAPSL, IL21, CAB39, AURKB, ACOX1, DPP3, NEB, MAT2B,
CD99, COPZ1, CD8B, DNAJB4, WBP11, ALDH9A1, CEACAM3, ABCB7, SV2B, TGIF2, SNRPF, ADAM23, RPA2, FGFR3, EIF5AL1, HNRNPH1, SENP3, LSM3, L3MBTL4, PSMC5, ESRRA, POLD1, RBMXL1, EGR3, KRR1,
ZIK1, EEF2, LEFTY1, IARS1, IL10, TGIF1, ADAMTS10, NAA25, POLR2D, ZNF708, PHB2, IL6R, DHX16, POU1F1, RAD52, RAB9A, CTSC, CRP, H2AC11, HSPA8, EIF4A3, PEG3, LARGE2, EIF4E, PEX11B,
IGF1R, SHOX2, URI1, ATP5F1A, IL31RA, NUP205, P2RX2, BUB1, ZNF568, PEX1, G3BP1, NDUFB6, EZH2, SLITRK5, KRT18, PTGR3, TMOD4, CHRNG, PPM1A, ZNF433, PCBP1, CYP21A1P, EFNA2, MAP2K6, STON1-GTF2A1L,
DRD4, SP3, AKT3, FXYD7, NUP54, SLC12A1, GBA1, KCNJ5-AS1, ASNS, TNFRSF8, TMED10, ALDH3B2, SLC10A1, RETSAT, ALDH1B1, PMF1, MMP15, SIN3A, LHB, EXOSC1, UGT1A1, XPR1

Decreased fitness (201):
SFXN2, AKAP3, SUCLG2, MAN1A2, GUSBP1, AGAP5, SPHK1, OR3A3, SLC27A5, CETN3, MPL, LPP, ZP2, RAB35, USP32, GATM, ARSF, SLC7A10, GLUL, CD84, ACO1, SCYL3, ZNF610, RGR, TRIP6,
RARS2, SPOCK3, OR56B1, ATP1B1, LMBR1, SHPRH, PECAM1, DBH, OR7E5P, FBXO11, CYP26B1, CHRNA4, ITPKA, KLRC3, SYT1, CNOT7, GOLGA4, HAS1, LOC650157, RCN2, ANKRD49, GLYR1, EHMT2, SMAD9, THOC6,
ABR, MARF1, ZNF569, PSMF1, RAB20, SLC25A33, USP2, ZNF25, DCHS1, CYP1A2, LPAR4, NGF, ING2, MATN3, IFNA6, STYX, ADCY7, EMD, SLC25A4, MED17, ANK3, CAMK1D, CPN1, SRY, UMODL1,
CLEC3B, ATP5MC3, SLC4A5, POLDIP3, EDN1, MS4A14, SORCS3, ELAVL2, APBB3, CD59, RBPJ, OR3A2, CRLF3, ESCO1, PACSIN1, MAPKAP1, MMP26, NEK2, NINJ2, TTLL1, KCNIP4, PPFIBP1, CETP, HIF1A, H2BC11,
PDE1A, NDUFA8, NAA20, MAPT, PPP2R2D, CHRNA3, SCN5A, DCP1A, PCDHAC1, PCDHA4, CTSB, ULK2, EPAS1, GFUS, HNRNPAB, CXCR6, SPOCK1, FGF22, TEC, GDPD5, LOC286297, UGT2B15, ZNF584, GUCY1A2, MCTS1,
HLA-DPA1, C6orf118, TXNDC8, CAPN5, EFEMP2, TNIP1, SLC2A4, CHST10, BRAF, FCGBP, UBE2A, ARG2, ALDH8A1, NSD3, GIT2, PLXNA1, HLX, CYP2D6, RNMT, KRT6B, PCDHA13, GCLC, FBLN1, RAB36, CD34,
NUDT9, THNSL1, AK8, OR2T5, AGAP6, RERG, PDCD4, ICOS, TRIR, WFDC10B, SLC16A14, PDCD6IP, LYRM2, ANAPC2, DCN, SLA2, FBXW4P1, MS4A6A, WFDC11, CBS, RAB28, NAT8, NRIP1, TPM2, LIPE,
SLC6A10P, PCDH11Y, ACBD3, TCERG1L, HES6, ITGB3BP, CDH5, AGTR1, ATXN7, CACNA2D1, TXNDC15, SLC25A18, PDP1, KRT6A, FAHD1, STAT6, WNT4, STAT3, TNFSF13B, GABBR2, EIF2D, KIF1B, ECH1, CARM1, CES5A,
CYP8B1
